Organism: Homo sapiens
Source: DSigDB
Evidence: PubChem bioassay activity

Targets (2):
- AR (androgen receptor): Potency 61.4415 uM
- NFE2L2 (NFE2 like bZIP transcription factor 2): Ratio Potency (uM) 28.5186 uM

Compound: codeine
